Organism: Aspergillus nidulans FGSC A4
Source: Gene Ontology annotations
Aspect: biological process
Evidence codes: IBA biological aspect of ancestor; IEA electronic annotation

Genes annotated directly (2):
- klpA: involved in, IEA
- alpA (protein alpA): involved in, IBA; IEA

GO term: establishment or maintenance of microtubule cytoskeleton polarity
Any cellular process that results in the specification, formation or maintenance of polarized microtubule-based cytoskeletal structures.
Identifier: GO:0030951
Parent terms: is a microtubule cytoskeleton organization; is a establishment or maintenance of cytoskeleton polarity
